PMC12741043-ACEL-25-e70304-s001.pdf-337-ZNF549_ZNF549
Homo sapiens, Harmonizome dataset Rummagene Transcription Factor Associations 2026

Study: PMC12741043
Set type: transcription factor
Association: gene-transcription factor associations from automated text-mining of biomedical literature
Measurement: association by text-mining

Genes (58):
DGKZ, RSRP1, TSPAN7, SH2B1, TSPAN32, ARAP3, NT5E, ROBO4, MSI1, CLEC3B, SAMD14, SIRT3, SH2D3C, FAHD2A, EML3, VAMP5, RBM4, MED28, LHX6, ZNF652, PLK2, ACVRL1, CHST1, DRICH1, DYSF,
SIPA1, PRMT2, WRNIP1, ARMCX6, PPP2R2A, SLC13A2, TRIM52, RNF144A, MORC2, CETP, GFOD2, STARD3, SEC61A2, POLDIP3, TNN, AGTR1, GNA14, ZCCHC8, NOL9, DCHS1, P3H1, TIAL1, TIE1, OLFML2B, GRAP,
BAALC, MSANTD2, MAPK11, PRRG3, CHTOP, SCARF1, RALYL, ELP6
